# GO0030278 regulation of ossification

Organism: Homo sapiens
Source: miEAA, miRWalk GO mature

microRNAs (23):
- hsa-miR-940
- hsa-miR-148a-3p
- hsa-miR-335-5p
- hsa-miR-197-3p
- hsa-miR-146a-5p
- hsa-miR-150-5p
- hsa-miR-26b-5p
- hsa-miR-148b-3p
- hsa-miR-26a-5p
- hsa-miR-186-5p
- hsa-miR-124-3p
- hsa-miR-100-5p
- hsa-miR-30c-5p
- hsa-miR-92a-3p
- hsa-miR-130b-3p
- hsa-miR-19b-3p
- hsa-miR-628-3p
- hsa-miR-7-5p
- hsa-miR-93-5p
- hsa-miR-505-3p
- hsa-miR-130a-3p
- hsa-miR-221-3p
- hsa-miR-30b-5p
